Organism: Homo sapiens
Source: Rat Genome Database disease ontology annotations
Evidence codes: EXP inferred from experiment; IAGP association of genotype and phenotype

Genes annotated directly (1):
- ACSL4 (acyl-CoA synthetase long chain family member 4): EXP from CTD; IAGP from ClinVar; IAGP from OMIM; 2 more

Disease: non-syndromic X-linked intellectual disability 63
A non-syndromic X-linked intellectual disability characterized by moderate to severe nonprogressive intellectual disability in males and moderate intellectual disability to normal intelligence in females that has material basis in heterozygous mutation in the ACSL4 gene on chromosome Xq23.
Identifier: DOID:0112050
Synonyms: ACSL4-RELATED CONDITION; ACSL4-related intellectual disability; INTELLECTUAL DISABILITY, X-LINKED 63; MRX63; MRX68; XLID63
Parent terms: is a non-syndromic X-linked intellectual disability; is a X-linked dominant disease
